Mycobacterium Nicotinate-nucleotide pyrophosphorylase (MycB nadC)
Therapeutic Target Database, literature-reported target

Gene: MycB nadC
Synonyms: nadC; Quinolinic acid phosphoribosyltransferase; Quinolinate phosphoribosyltransferase [decarboxylating]; QAPRTase
Class: Pentosyltransferase
EC number: EC 2.4.2.19
Function: Involved in the catabolism of quinolinic acid (QA).

Drugs by highest clinical status
Investigative: 5-Phosphoribosyl-1-(Beta-Methylene) Pyrophosphate (inhibitor); Quinolinic Acid (inhibitor); Namn (inhibitor); Phthalic Acid (inhibitor)
